GO term: tetrapyrrole biosynthetic process
Species: Candida dubliniensis CD36
Database: Gene Ontology annotations
Description: The chemical reactions and pathways leading to the formation of tetrapyrroles, natural pigments containing four pyrrole rings joined by one-carbon units linking position 2 of one pyrrole ring to position 5 of the next.
Identifier: GO:0033014
Synonyms: tetrapyrrole anabolism; tetrapyrrole biosynthesis; tetrapyrrole formation; tetrapyrrole synthesis
Parent terms: is a biosynthetic process; is a tetrapyrrole metabolic process
Child terms with annotated genes: porphyrin-containing compound biosynthetic process (6)
Aspect: biological process
Evidence codes: IEA electronic annotation

Genes annotated directly: acts upstream of or within, IEA (4):
HEM1, HEM2, HEM3, HEM4

Further genes annotated to more specific terms (5):
HEM14, CD36_24510, CD36_17440, HEM13, CD36_51890
